Gene-disease associations from all sources, text mining included, DisGeNET
Organism: Homo sapiens

Microcephaly, Primary Autosomal Recessive, 3: CDK5RAP2
Microcephaly, Primary Autosomal Recessive, 5: ASPM, MCPH1
Microcephaly, Primary Autosomal Recessive, 6: CENPJ, STIL, WDR62
Microcephaly, severe: KNL1
Microcephaly-Micromelia Syndrome: DONSON
Microcephaly-capillary malformation syndrome: STAMBP
Microcoria: LAMB2
Microcoria, congenital: ORAI1, LAMB2, STIM1
Microcornea, Rod-Cone Dystrophy, Cataract, And Posterior Staphyloma: BEST1, ARL2
Microcornea, rod-cone dystrophy, cataract, posterior staphyloma syndrome: ARL2, BEST1
Microcytic normochromic anemia: DNAJC19
Microdontia of primary teeth: MSX1, TMCO1
Microglial nodules: IL16, PDGFB
Microgyria: ZIC1, TUBB2B
Microlithiasis: ABCB4, PTH, SLC34A2
Micromelic dysplasia, congenital, with dislocation of radius: GPC6
Micronodular adrenal hyperplasia: POMC, PRKACA
Microorchidism: NR5A1
Microphthalmia (in some patients): ACTG1
Microphthalmia, Cataracts, and Iris Abnormalities: VSX2
Microphthalmia, Isolated 3: RAX
Microphthalmia, Isolated, with Cataract 2: SIX6
Microphthalmia, Isolated, with Coloboma 3: VSX2
Microphthalmia, Posterior, With Retinitis Pigmentosa, Foveoschisis, And Optic Disc Drusen: MFRP
Microphthalmia, Syndromic 3: SOX2, SIX6, SOX2-OT, OTX2, SRY
Microphthalmia, Syndromic 5: OTX2
Microphthalmia, syndromic 1: NAA10, BCOR, ARHGAP4, ANOP1, NAT10
Microprolactinoma: PRL, BMP4, CEBPD
Microsaccadic pursuit: TMEM240
Microsporidiosis: METAP2, HSPA4, TPI1, SLC6A19
Microtia, Hearing Impairment, And Cleft Palate: HOXA2
Microtia, first degree: FGF3, TBX15, MED12
Microtia, second degree: B3GLCT
Microvenular hemangioma: PGR
Mid aortic syndrome: JAG1, NF1
Mid-dermal elastolysis: ELN, LOXL2, MMP1
Mid-systolic murmur: GJA1
Midclavicular aplasia: PORCN
Midclavicular hypoplasia: BMPR1A, PTEN, PORCN
Middle Eastern Respiratory Syndrome: SARS1, SARS2
